Organism: Homo sapiens
Source: Enrichr library Rare Diseases AutoRIF ARCHS4 Predictions
Set type: genes associated with a disease
Resource: https://amp.pharm.mssm.edu/geneshot/

Genes (200):
A1BG A1CF ABCB11 ABCC2 ABCC6 ABCG5 AC006386.1 AC007969.5 AC012005.1 AC018738.2 AC079250.1 ACSM2B ADH4 ADH6 AFMID AGMAT AGT AGXT AHSG AL354828.2 ALB AMBP AMDHD1 ANG ANGPTL3
AOC4P APOA2 APOB APOBEC3D APOC4-APOC2 APOF APOH APOM ARG1 ARHGDIB ASGR1 ASGR2 B2M BDH1 BTN1A1 C16orf54 C2 C3 C4A C4BPA C4BPB C5AR2 C8A C8B C9
CA6 CCL16 CD3D CD3E CD52 CELP CFHR1 CFHR2 CFHR4 CFHR5 CFI CH17-472G23.2 CHRDL2 CP CPB2 CPN1 CSN1S1 CSN1S2AP CSN2 CSN3 CTSW CYP2C8 CYP2C9 DMGDH DPYS
ELF5 F11 F13B F2 F5 F7 F9 FGA FGB FGG FGL1 FLT3LG FMO5 FTCD FYB1 G6PC1 GCKR GIMAP7 GMFG GNLY GPC3 GRTP1 H3-5 HCST HGD
HMGB1P8 HP HPX HSD17B13 HYAL1 IGFBP1 IGHVII-20-3 IL12RB1 IL27RA IL2RG IL32 ITIH1 ITIH2 ITIH3 ITIH4 KB-1582A10.1 KLB KLRK1 KNG1 LAIR1 LALBA LIPC LRG1 MAT1A MATN3
MBL2 MPV17L MST1P2 MTND4P20 ORM1 ORM2 PAH PCED1B PCSK6 PDCD6IPP2 PIPOX PLA2G10 PLG PROC PRODH2 PSMB9 PTPRCAP RHBG RINL RP11-183G22.1 RP11-234N17.1 RP11-314A20.1 RP11-364L4.1 RP11-435F17.1 RP11-568J23.1
RP11-777J24.1 RP4-612B18.1 RPL13AP20 RPL17P49 RPL18AP15 RPL5P22 RPL8P2 RPS12P2 RPS15P5 RPS26P31 RPS7P14 SAG SEPTIN1 SERPINA1 SERPINA10 SERPINA11 SERPINA5 SERPINA7 SERPIND1 SERPINF2 SH3BGRL3 SLC13A5 SLC25A42 SLC27A5 SLC2A2
SLC38A3 SLCO1B1 SMLR1 TBXA2R TCF23 TF TRAC TRAF3IP3 TRBC1 TRBC2 TRBJ1-6 TRIM73 TTC38 TVP23C UGT2B10 UGT2B4 UPB1 USHBP1 VTN XDH ZBTB8B ZNF154 ZNF169 ZNF70 ZNF843

Set: Leiner disease
